GO term: sulfate:chloride antiporter activity
Species: Macaca mulatta
Database: Gene Ontology annotations
Description: Enables the transfer of a solute or solutes from one side of a membrane to the other according to the reaction: chloride(in) + sulfate(out) = chloride(out) + sulfate(in).
Identifier: GO:0160044
Parent terms: is a solute:inorganic anion antiporter activity; is a secondary active sulfate transmembrane transporter activity; is a chloride transmembrane transporter activity
Aspect: molecular function
Evidence codes: IEA electronic annotation

Genes annotated directly (1):
- SLC26A8 (solute carrier family 26 member 8): enables, IEA
